Organism: Mus musculus
Source: Mouse Genome Informatics, Mammalian Phenotype annotations of single-gene genotypes

Genes whose perturbation gives this phenotype (2):
- Cdkn2a (cyclin dependent kinase inhibitor 2A): Cdkn2a<tm1Cjs>/Cdkn2a<tm1Cjs> PMID:28652370; Cdkn2a<em1Cjs>/Cdkn2a<em1Cjs> PMID:28652370
- Mcm4 (minichromosome maintenance complex component 4): Mcm4<Sdla>/Mcm4<+> PMID:23133403

Phenotype: increased acute lymphoblastic leukemia incidence
leukemia with an acute onset, characterized by the presence of lymphoblasts in the bone marrow and the peripheral blood
Identifier: MP:0010336
Synonyms: increased acute lymphoblastic leukaemia incidence; increased ALL incidence
Parent terms: is a increased leukemia incidence
